Disease: Leydig Cell Tumor
Species: Homo sapiens
Database: DisGeNET, all sources
UMLS: C0023601
Class: Neoplastic Process

Score 0.3 or more (3):
LHCGR LHB PRL

Score 0.1 to 0.3 (1):
- INHA (inhibin subunit alpha)

Score below 0.1, mostly text-mined (38):
- INSL3 (insulin like 3)
- CYP19A1 (cytochrome P450 family 19 subfamily A member 1)
- NR5A1 (nuclear receptor subfamily 5 group A member 1)
- AR (androgen receptor)
- DST (dystonin)
- CALB2 (calbindin 2)
- SCARB1 (scavenger receptor class B member 1)
- CYP2B6 (cytochrome P450 family 2 subfamily B member 6)
- EGFR (epidermal growth factor receptor)
- FH (fumarate hydratase)
- GATA4 (GATA binding protein 4)
- GPER1 (G protein-coupled estrogen receptor 1)
- GTF2H2 (general transcription factor IIH subunit 2)
- IGF1 (insulin like growth factor 1)
- LCT (lactase)
- LEP (leptin)
- LGALS3 (galectin 3)
- KITLG (KIT ligand)
- MT-CO2 (mitochondrially encoded cytochrome c oxidase II)
- PDGFRB (platelet derived growth factor receptor beta)
- POMC (proopiomelanocortin)
- PPARA (peroxisome proliferator activated receptor alpha)
- PTGS2 (prostaglandin-endoperoxide synthase 2)
- BRD2 (bromodomain containing 2)
- SHBG (sex hormone binding globulin)
- STAR (steroidogenic acute regulatory protein)
- TP53 (tumor protein p53)
- PTGES (prostaglandin E synthase)
- IFI44 (interferon induced protein 44)
- PMPCA (peptidase, mitochondrial processing subunit alpha)
- SMUG1 (single-strand-selective monofunctional uracil-DNA glycosylase 1)
- DDX4 (DEAD-box helicase 4)
- WDR77 (WD repeat domain 77)
- COASY (Coenzyme A synthase)
- PROK1 (prokineticin 1)
- AZIN2 (antizyme inhibitor 2)
- MTCO2P12 (MT-CO2 pseudogene 12)
- H3P33 (H3 histone pseudogene 33)
